Gene set: supramolecular fiber organization
Species: Homo sapiens
Database: Harmonizome dataset GO Biological Process Annotations 2025
Link: http://amigo.geneontology.org/amigo/term/GO:0097435
Set type: biological process
Association: gene-biological process associations from curated gene annotations
Measurement: association by literature curation

Genes (340):
KIF18A, COL5A3, KRT27, FLII, KRT6A, CORO1B, CIB1, ZNF207, COL12A1, PRKN, KRT12, MYO7A, FAT1, NEFL, RHOC, KRT23, CRIPT, ACTC1, KLHL41, RHOJ, P3H4, VHL, RND1, CNN1, FURIN,
KRT2, RND2, COL1A2, HOOK2, DNAJB6, LOX, PLA2G1B, MAP7D3, TMPRSS4, KRT77, CORO1C, SERF1A, KRT17, BFSP2, CRTAP, MAP4, FBLN5, TUBGCP4, DBN1, COL3A1, MAD2L2, BIN3, WDR73, MYH6, NCKAP5,
TUBGCP3, PLK3, TUBGCP2, B2M, PPP1R9A, MYO19, TRPV4, MYO6, NCOA3, CNN3, RHOBTB1, COL5A1, RIPK3, STMN2, PPP1R9B, SH3KBP1, NUP153, CLIP3, KIF24, ARHGAP25, DPT, KRT82, MYO1A, TPM4, CYP1B1,
KRT40, RHOU, KATNBL1, LOXL2, TNFAIP6, KRT75, TCHH, INA, KASH5, TPPP2, ZBED3, CDC42, LOC100653049, DSPP, TPPP3, TPPP, SLAIN2, HIP1R, MYO15A, AGFG2, KRT31, OPTC, IAPP, KRT36, CCDC88C,
P4HA3, RHOBTB2, KRT33A, RAC2, TAGLN3, KRT15, BASP1, GFAP, RHOF, VIM, FGF13, MYO1D, TNXB, MARCKS, BFSP1, WHAMM, CNN2, DLG1, KRT35, KIF18B, COLGALT1, BAX, RND3, TPM3, SERPINH1,
TMOD1, KRT38, HSP90AB1, TRDN, COL11A2, PLOD1, KRT84, DDR2, COL5A2, KIF2A, MYO1E, ADAMTS2, KIF14, XIRP1, MYL9, EMILIN1, PLOD2, SLK, LTBP3, TGFBR1, CHORDC1, CCDC88B, KRT33B, KIF2B, KRT28,
KRT32, KATNB1, EVL, TPM2, MDM2, MYO1B, P4HA1, LOXL1, MAP10, COL11A1, RIPK1, FYCO1, KRT71, KLHL24, MAPT, EMP2, RHOV, CHAMP1, LMOD3, CLIP1, ELMO2, MTM1, HIP1, SNCA, MYO1H,
ARHGAP12, KRT24, KRT13, RHOB, KHDC3L, LMOD1, CDC42EP2, BMP1, EFEMP2, KRT6B, TMOD3, CLIP2, COL14A1, LTBP4, MYO5B, ELMO1, CLRN1, ACTN1, SLAIN1, CORO6, RHOH, SHROOM2, LOXL4, KRT76, TMOD4,
EMD, PLOD3, OOEP, THSD4, PXDN, ATP7A, TUBGCP6, BACE1, STMN1, RHOA, SERPINF2, TLL1, KRT25, ADAMTS3, CEP126, KRT20, CDSN, SH3BP1, MYO1F, RNASE1, CGNL1, DES, SAMD14, MYO7B, PDZD2,
MNMIP1, TUBGCP5, KRT37, ARHGAP6, KRT86, TRPV3, CKAP5, SHROOM3, KIF2C, USP9X, COLGALT2, NLRP5, FSD1, LUM, ELMO3, LOXL3, KRT39, FUS, KATNAL2, KRT85, SIAH1, ADAMTS14, APP, KRT3, KRT6C,
ARHGEF2, KRT4, TARDBP, SIAH2, KRT74, HCLS1, KRT34, TMOD2, CARMIL1, NCKAP5L, CPAP, TAGLN2, COL1A1, KATNAL1, SCX, KRT72, TPM1, CLIP4, COL2A1, XIRP2, DYNC1H1, ADAMTS19, KRT26, KRT19, HOOK3,
CCDC88A, KRT1, KRT16, EPPK1, KRT5, PGM5, NAT8, ERMN, CD2AP, CORO1A, AVIL, MYH11, MYOZ1, STMN4, STMN3, HOOK1, CAP1, CD36, BID, RHOG, B4GALT7, INPPL1, KRT10, AGFG1, KRT78,
RHOQ, KRT81, MFAP4, ARAP1, MYO5C, GREM1, PRPH2, TLE6, SHROOM4, CCDC13, NF1, KRT83, LOC112694756, MARCKSL1, GSN, LMOD2, TBCB, AQP2, PCM1, BCAR1, CAPN3, CDKN2A, KRT9, FKBP1A, CAMSAP2,
DSG3, HDGFL3, KATNA1, SPTA1, MYO1G, KRT7, TLL2, POF1B, KRT79, TGFB2, MYO5A, KRT80, KRT73, CST3, KRT14
